Gene set: waist
Species: Homo sapiens
Database: Harmonizome dataset GeneRIF Biological Term Annotations
Set type: biological term
Association: gene-biological term associations from literature-supported statements describing functions of genes
Measurement: association by literature curation

Genes (60):
- ADIPOR2 (adiponectin receptor 2)
- APOA4 (apolipoprotein A4)
- TPH1 (tryptophan hydroxylase 1)
- BMP4 (bone morphogenetic protein 4)
- MC4R (melanocortin 4 receptor)
- TGM1 (transglutaminase 1)
- UCP2 (uncoupling protein 2)
- FTO (FTO alpha-ketoglutarate dependent dioxygenase)
- INSIG2 (insulin induced gene 2)
- CNR1 (cannabinoid receptor 1)
- PPARG (peroxisome proliferator activated receptor gamma)
- GHRL (ghrelin and obestatin prepropeptide)
- TNFSF11 (TNF superfamily member 11)
- ADRB2 (adrenoceptor beta 2)
- ANGPTL6 (angiopoietin like 6)
- PLIN1 (perilipin 1)
- APOC1 (apolipoprotein C1)
- AHSG (alpha 2-HS glycoprotein)
- AIF1 (allograft inflammatory factor 1)
- LIPE (lipase E, hormone sensitive type)
- BGLAP (bone gamma-carboxyglutamate protein)
- NAMPT (nicotinamide phosphoribosyltransferase)
- TFAP2B (transcription factor AP-2 beta)
- HTR2C (5-hydroxytryptamine receptor 2C)
- MTHFR (methylenetetrahydrofolate reductase)
- APOA5 (apolipoprotein A5)
- PTX3 (pentraxin 3)
- IGFBP3 (insulin like growth factor binding protein 3)
- PCSK1 (proprotein convertase subtilisin/kexin type 1)
- ADIPOQ (adiponectin, C1Q and collagen domain containing)
- LEPR (leptin receptor)
- CRP (C-reactive protein)
- MTTP (microsomal triglyceride transfer protein)
- IL10 (interleukin 10)
- TCF7L2 (transcription factor 7 like 2)
- GIPR (gastric inhibitory polypeptide receptor)
- APOA1 (apolipoprotein A1)
- PROX1 (prospero homeobox 1)
- CHIT1 (chitinase 1)
- HTR2A (5-hydroxytryptamine receptor 2A)
- LIPC (lipase C, hepatic type)
- PSMD9 (proteasome 26S subunit, non-ATPase 9)
- FABP2 (fatty acid binding protein 2)
- TMEM18 (transmembrane protein 18)
- SOD1 (superoxide dismutase 1)
- UCP3 (uncoupling protein 3)
- GGT2P (gamma-glutamyltransferase 2, pseudogene)
- FABP4 (fatty acid binding protein 4)
- ADRB3 (adrenoceptor beta 3)
- CETP (cholesteryl ester transfer protein)
- RETN (resistin)
- SHBG (sex hormone binding globulin)
- NRXN3 (neurexin 3)
- FAAH (fatty acid amide hydrolase)
- MUC16 (mucin 16, cell surface associated)
- LEP (leptin)
- ADIPOR1 (adiponectin receptor 1)
- NNT (nicotinamide nucleotide transhydrogenase)
- TNF (tumor necrosis factor)
- APOB (apolipoprotein B)
